# PMC8126782-pnas.2102050118.sd03.xlsx-Up-genes-gene

Organism: Homo sapiens
Source: Enrichr library Rummagene signatures
Set type: gene sets mined from supplementary tables of open-access papers
Resource: https://rummagene.com/

Labelled up (314):
UPP1, SELENOM, DUSP23, S100A3, H4C2, MAD2L1, UBE2T, ITGB4, SPRR2F, S100A4, SAA1, MED24, AHCY, ANGPTL4, CDK1, UBALD2, SPRR2B, FXYD5, H4C14, MPZL2, DUSP1, NUSAP1, CDKN3, CKS2, IL1B,
SRGN, KRT81, EGR1, FXYD3, FAP, SLC20A1, JUNB, SOX4, TUBA1C, H4C13, MYL9, HMGA1, ID3, POSTN, H2AC20, LAMA3, AVPI1, STEAP1, TACSTD2, SERPINE1, H1-1, IFITM3, DBF4, GFPT2, CST3,
HSPB1, S100A9, CYC1, FGF2, FBXO32, MFGE8, CTSC, CENPF, S100A14, EPHX1, CLIC3, PMEPA1, CD82, AURKA, LAD1, PSAT1, NCAPG, KIF23, FBXO2, SOD2, TNC, PTGES, PDZK1IP1, THBS1, GLIPR1,
CDCA2, MISP, FTL, IFITM2, TGFBI, MAL2, KIF20B, ATP5F1D, PCNA, CCNA2, COL8A1, AKR1C1, NAMPT, HSP90AA4P, HMGB2, ANLN, IGFBP7, P4HA2, HMMR, CCL20, SPARC, AURKB, CES1, LRRC75A, MXD4,
PIR, STEAP1B, CKAP2L, LYAR, BST2, MAP1B, CYCS, TMEM132A, MKI67, PERP, H4C9, GSN, PHGDH, TACC3, KRT14, CENPA, DCN, FABP5, LSR, LAMC2, CALD1, KNL1, CCNB1, CEP55, FABP5P3,
ARL6IP1, LY6K, H1-5, MT1X, H4C5, KRT6A, DLGAP5, CES1P1, COA6, YIPF5, KIF14, FN1, IER2, EREG, SLPI, H4C12, HNRNPH1, H4C6, FTH1, CDC20, CHCHD10, H4C3, BMP1, BAG2, PRR11,
NUDC, FAM111A, UQCC3, RAB38, TXNRD1, PTPRF, C3, COL4A1, TPX2, HSP90AA1, CKS1B, CSF3, GLRX, CXCL1, UBE2C, KRT16, CEBPD, PRMT1, PLAU, AKR1C4, SPRR2E, DDIT4, PRC1, CLDN7, AKR1C3,
TYMP, SH3KBP1, SAA2, ANP32E, LGALS1, ID1, KRT5, PLK1, NQO1, NUCLEOLIN, TYMS, CXCL3, MLLT11, CD9, S100A8, KRT8, HPCAL1, MUC1, DEPDC1, KRT6B, HSPE1, FOS, NMU, TIMP3, IRF6,
B4GALT1, H4C1, FGFBP1, SYT8, ARHGAP11A, NDC80, NDRG1, SPRR2G, CKAP2, CCDC80, ITGB6, FDPS, SGO2, KANK4, KNSTRN, KYNU, IL18, S100A2, TGM2, FOSB, DUSP6, PNRC1, NUF2, SMC4, H1-3,
COL17A1, AHNAK2, TOMM40, NOP56, CAVIN2, H4C11, MYL6, INHBA, TPM1, TFPI, H4C15, CUL4B, CCN1, CCNB2, SPRR2A, SLC26A2, CRIP2, CLSPN, GNG11, CTSD, F12, DSG3, SPRR2D, FLNB, EPCAM,
GTSE1, TMEM238, PRDX5, KRT6C, ZWINT, PLOD2, CENPE, ASPH, TUBB4B, HSPD1, DNAJA1, SERPINE2, CSTA, H4C4, LGALS3, SH2D2A, RHOD, AKR1C2, HSPA1A, DSC2, DIAPH3, TUBA1A, SLC43A3, ASPM, NUPR1,
FBLN1, AKR1B1, MCL1, H4C8, TMSB4X, MRPL4, SNCG, H4C16, TIMP2, ODC1, NEK2, ATAD2, PRXL2A, CXCL2, VCAN, AMIGO2, SAT1, DKK1, RABAC1, SACK1D, SERPINB1, DHRS3, NAV1, CDCA3, LAMB3,
UBE2S, PHLDA2, TIMP1, MT2A, TAGLN, S100A6, TOP2A, KPNA2, CDH3, SPRR1B, DMKN, LY6E, ITGA5, HTRA1

Study: PMC8126782
